Organism: Caenorhabditis elegans
Source: WormEnrichr library GO Biological Process 2018
Set type: genes annotated to a Gene Ontology biological process

Genes (15):
cdkr-3, cya-1, cya-2, cyb-1, cyb-2.1, cyb-2.2, cyb-3, cyd-1, cye-1, F25B5.5, him-6, mnat-1, T12C9.7, W05G11.2, ZK1127.4

Gene list: regulation of cyclin-dependent protein kinase activity (GO:1904029)
